Organism: Homo sapiens
Source: miEAA, GO Annotations indirect mature

microRNAs (187):
hsa-miR-146b-5p, hsa-miR-4491, hsa-miR-4428, hsa-miR-6875-3p, hsa-miR-1245b-3p, hsa-miR-4484, hsa-miR-25-3p, hsa-miR-548b-5p, hsa-miR-149-5p, hsa-miR-8087, hsa-miR-19a-3p, hsa-miR-155-5p, hsa-miR-17-3p, hsa-miR-6891-5p, hsa-miR-548d-5p, hsa-miR-6794-3p, hsa-miR-548ar-5p, hsa-miR-8054, hsa-miR-3613-3p, hsa-miR-302c-5p, hsa-miR-20a-5p, hsa-miR-4696, hsa-miR-4538, hsa-miR-4657, hsa-miR-2054,
hsa-miR-1250-5p, hsa-miR-548g-5p, hsa-miR-144-3p, hsa-miR-106b-5p, hsa-miR-548a-5p, hsa-miR-93-3p, hsa-miR-454-3p, hsa-miR-155-3p, hsa-miR-625-5p, hsa-miR-615-3p, hsa-miR-4495, hsa-miR-548az-5p, hsa-miR-548au-5p, hsa-miR-548am-5p, hsa-miR-4282, hsa-miR-6888-5p, hsa-miR-607, hsa-miR-16-1-3p, hsa-miR-586, hsa-miR-181d-5p, hsa-miR-296-3p, hsa-miR-134-5p, hsa-miR-222-3p, hsa-miR-548c-3p, hsa-miR-500a-3p,
hsa-miR-548i, hsa-miR-301b-3p, hsa-miR-192-5p, hsa-miR-483-3p, hsa-miR-324-5p, hsa-miR-4521, hsa-miR-153-5p, hsa-miR-125b-5p, hsa-miR-4671-5p, hsa-miR-4709-5p, hsa-miR-7153-5p, hsa-miR-17-5p, hsa-miR-548l, hsa-miR-8053, hsa-miR-3120-3p, hsa-miR-526b-3p, hsa-miR-181b-5p, hsa-miR-93-5p, hsa-miR-548ak, hsa-miR-8485, hsa-miR-224-5p, hsa-miR-548aj-5p, hsa-miR-664b-3p, hsa-miR-7161-3p, hsa-miR-7848-3p,
hsa-miR-6809-5p, hsa-miR-30d-5p, hsa-miR-92b-3p, hsa-miR-548ay-5p, hsa-miR-548t-5p, hsa-miR-6820-3p, hsa-miR-362-3p, hsa-miR-3148, hsa-miR-1250-3p, hsa-miR-451b, hsa-miR-130a-3p, hsa-miR-339-5p, hsa-miR-4468, hsa-miR-31-5p, hsa-miR-548c-5p, hsa-miR-30c-5p, hsa-miR-301a-3p, hsa-miR-203a-3p, hsa-miR-30a-5p, hsa-miR-552-5p, hsa-miR-142-5p, hsa-miR-106a-5p, hsa-miR-3666, hsa-miR-548ap-5p, hsa-miR-3164,
hsa-miR-744-5p, hsa-miR-216a-5p, hsa-miR-3121-3p, hsa-miR-3529-3p, hsa-miR-589-5p, hsa-miR-548x-5p, hsa-miR-519c-3p, hsa-miR-22-5p, hsa-miR-642a-5p, hsa-miR-548w, hsa-miR-423-5p, hsa-miR-5683, hsa-miR-382-5p, hsa-miR-3118, hsa-miR-519b-3p, hsa-miR-125a-5p, hsa-miR-1468-3p, hsa-miR-182-5p, hsa-miR-524-5p, hsa-miR-146a-5p, hsa-miR-519d-3p, hsa-miR-520d-5p, hsa-miR-15b-5p, hsa-miR-548as-5p, hsa-miR-2115-3p,
hsa-miR-205-5p, hsa-miR-548h-5p, hsa-miR-577, hsa-miR-548aw, hsa-miR-548j-5p, hsa-miR-181c-5p, hsa-miR-548o-5p, hsa-miR-4295, hsa-miR-3173-3p, hsa-miR-548ae-5p, hsa-miR-484, hsa-miR-548ab, hsa-miR-548aq-5p, hsa-miR-4450, hsa-miR-197-3p, hsa-miR-548f-5p, hsa-miR-548av-5p, hsa-miR-181a-5p, hsa-miR-193b-3p, hsa-miR-944, hsa-miR-5696, hsa-miR-30b-5p, hsa-miR-6124, hsa-miR-548k, hsa-miR-130b-3p,
hsa-miR-548bb-5p, hsa-miR-579-3p, hsa-miR-186-5p, hsa-miR-646, hsa-miR-1260b, hsa-miR-598-3p, hsa-miR-485-5p, hsa-let-7b-5p, hsa-miR-519a-3p, hsa-miR-5590-3p, hsa-miR-1236-3p, hsa-miR-3156-5p, hsa-miR-29a-3p, hsa-miR-26b-5p, hsa-miR-5186, hsa-miR-664a-3p, hsa-miR-4760-3p, hsa-miR-16-5p, hsa-miR-30e-5p, hsa-miR-3671, hsa-miR-20b-5p, hsa-miR-548y, hsa-miR-548ad-5p, hsa-miR-6833-5p, hsa-miR-19b-3p,
hsa-miR-4453, hsa-miR-92a-3p, hsa-miR-31-3p, hsa-miR-3685, hsa-miR-329-3p, hsa-miR-23b-3p, hsa-miR-559, hsa-miR-5197-3p, hsa-miR-3190-3p, hsa-miR-320a-3p, hsa-miR-6715b-3p, hsa-miR-421

microRNA set: ribosomal large subunit export from nucleus (GO:0000055)
